GO term: positive regulation of DNA biosynthetic process
Species: Sus scrofa
Database: Gene Ontology annotations
Description: Any process that activates or increases the frequency, rate or extent of DNA biosynthetic process.
Identifier: GO:2000573
Synonyms: positive regulation of DNA anabolism; positive regulation of DNA biosynthesis; positive regulation of DNA formation; positive regulation of DNA synthesis
Parent terms: is a positive regulation of macromolecule biosynthetic process; is a positive regulation of DNA metabolic process; is a regulation of DNA biosynthetic process
Regulates: positively regulates DNA biosynthetic process
Child terms with annotated genes: positive regulation of telomere maintenance via telomerase (7)
Aspect: biological process
Evidence codes: IEA electronic annotation

Genes annotated directly: involved in, IEA (6):
PRKD2 PDGFRB FGFR4 PDGFB HGF NOX4

Further genes annotated to more specific terms (7):
- POT1 (protection of telomeres 1)
- PARN (poly(A)-specific ribonuclease)
- HNRNPA1 (heterogeneous nuclear ribonucleoprotein A1)
- ATM (ATM serine/threonine kinase)
- PTGES3 (prostaglandin E synthase 3)
- TNKS (tankyrase)
- FBXO4 (F-box protein 4)
